Organism: Homo sapiens
Source: miEAA, miRWalk GO mature

microRNAs (1):
hsa-miR-186-5p

microRNA set: GO0033085 negative regulation of t cell differentiation in thymus
